Organism: Homo sapiens
Source: Enrichr library Virus-Host PPI P-HIPSTer 2020
Set type: human proteins that interact, or are predicted to interact, with a virus or viral protein
Resource: http://phipster.org/

Genes (22):
ANXA2, APP, CBL, CDK2, CSNK2A1, CTNNB1, CUL1, ESR1, GSK3B, HSPA4, MSN, NCOR1, PSMD1, RAC1, RPL13, STAT3, TRIM28, VARS1, YWHAE, YWHAQ, YWHAZ, ZNF263

Gene list: Modoc virus anchored capsid protein
